Organism: Homo sapiens
Source: Harmonizome dataset CTD Gene-Disease Associations
Set type: disease
Association: gene-disease associations by manual literature curation
Measurement: association by literature curation

Genes (926):
SOD1 MIR96 RPGR DNMT1 BCL2L1 SLC29A3 SLC26A4 GSDME NTF3 SH3PXD2B MSRB3 TJP2 APOE STAT1 TLR4 CASP3 TNF BAX BCL2 IL6 JUN IL1B CAT NOS2 VEGFA
CDKN1A PTGS2 SOD2 ABCB1 FOS FAS TP53 DUSP1 AKT1 RELA CASP9 ABCC1 VCAM1 DDIT3 CCL2 SPP1 MAPK3 HMOX1 CASP8 GADD45A NFKBIA GSTM1 IFNG TGFB1 MPO
TNFRSF1A NFKB1 PTGS1 MYC BTG1 HIF1A GSTP1 EGR1 BDNF CXCL8 MAPK1 CCND1 IL10 CYP3A4 PLAT H2AX ABCC3 ATF3 CYP1A1 FASLG HSPA5 HSPA1A ALB IL4 PRNP
PARP1 TIMP1 CASP2 ATF4 ICAM1 IL1A PLA2G4A BAD UCP2 GJA1 MAPK14 NR3C1 CEBPB CFLAR AGT NQO1 NOS3 GSK3B NUPR1 CCNA2 LCN2 SP1 ID2 CD44 TNFAIP3
FGF2 MCL1 CCNB1 PRKCD CASP1 GFAP ALDH1A1 PPARG SLC7A11 ASNS MMP2 NRP1 TNFSF10 APP CTNNB1 GPX3 TGFB2 GSR CXCL2 MAPK8 STAT3 CYP2E1 TAGLN FOSB NGF
CYP1A2 CTSB MMP9 ATM CLU COL1A1 AIFM1 CREB1 GPX1 THBS1 POMC PLAU TGFA S100A4 PCNA TH SERPINE1 MT1A SLC22A2 CYP3A5 POR SRXN1 HSPD1 CXCL10 BIRC3
MTOR B2M BID CYP1B1 IL2 BIRC5 CCL3 MAOA CD74 CDKN1B CCN2 XBP1 CDK2 IL5 TRIM63 ABCC2 JUND RB1 EGFR PDGFRB TGFBR2 FOSL1 SQSTM1 XIAP TNFRSF10B
BMAL1 GCLC BBC3 NFE2L2 VLDLR RAC1 CXCL1 AIF1L HSF1 ATP1A1 NPPB S100A11 MT2A MAP3K8 PF4 CRH CKB IRS1 KLF4 HMGB2 EDN1 CCND3 BIN1 DNAJB9 EDNRB
INSIG1 NES MAP2K1 VDR CDKN2A SIVA1 F3 CXCR4 TOP2A GDF15 E2F1 PLAUR ERBB2 NEDD9 SLC22A8 CTSL IGFBP1 SLC22A6 XDH NPPA LOX CD14 SCARB1 PMAIP1 CYCS
FYN SPARC CDK1 TIMP2 TCF7 IER5 SLC22A7 CTSD FOSL2 ANKRD1 GDNF PTK2B MDM2 BNIP3 ATP2A2 CP GRN GPR176 CASP6 CDK4 RAD51 NCF2 CDH1 TAC1 PSAT1
EPO GAP43 HMGA2 CYBB CASP7 IGFBP3 TGM2 SIRT1 IGF1 MAP2K2 SLC22A5 PPP2CA NFAT5 EGF SLC12A1 GHR TFPI KRT8 PRKCA PDE4B ENPP2 GCLM BECN1 CHEK2 NPY
ATF2 EHMT2 HSPA1B BAK1 CSF2 EIF4EBP1 CITED2 IFRD1 UBE2B FLNC UBE2C CD36 NFE2L1 CNR1 GAPDH SGK1 AURKA LAD1 AKAP12 SDC1 TFAP2A RIPK2 CYP2C9 ATP5F1A PRLR
VIM CASP4 TNFRSF25 PRC1 BTG2 MGMT SLC38A2 TFRC CTH STK39 CCL5 CAV1 FDFT1 IL1R1 EFNA1 DDIT4 FBXO32 RELB ARL6IP5 ASS1 BCL6 CREBBP NGFR HERPUD1 CD83
SPON1 PPARD COL1A2 KLF5 CXCL12 HBEGF CAPN2 HSPA9 TPM3 CD55 HSPB1 CALR SLC20A1 ARG1 GPNMB PPP1R1B EZR GSTA4 IFIT2 STMN1 PRKCB REN TIMP3 CCNE1 CALM1
MDK APAF1 HADH BTG3 MARCKS PPARA PTP4A1 GSTA2 APOB FABP3 FST TRIM28 FTH1 FABP1 CCNG1 BIRC2 CALB1 TPI1 SRC HS2ST1 MCAM GSTT1 CCN1 TXNIP CDKN3
MALAT1 CXCL5 MPZL1 CCNB2 GEM CSNK2A1 MKI67 ENC1 ACHE ADAM19 PPP1R15A COL3A1 HSPA8 IL1RN HDAC1 ZFP36L1 AXL NCOA7 UGT1A1 CREM GAD1 RUNX1 RAB8B INA SLK
PARK7 SLPI NR5A2 CYP2C19 SOCS1 CRYAB NOX4 COX6A1 IKBKB NFIB VASP BIK ADIPOR2 PTPN3 TRIB3 GPX4 ANXA7 HGF EGR3 DNAJB1 TNFRSF12A SH3KBP1 ACTB CKM SYP
RORA CANX FLT1 SYT7 C3 PDCD5 PELI1 SEPHS2 EI24 LMO7 TF AQP3 CLDN4 ODC1 NFATC3 NFKBIZ ALAD KPNA2 FOXO3 MMP3 ABCG2 EMP2 RAD23A RPS6KB1 EGR2
RGS4 MSH6 SLC12A2 CA12 TGFBR3 KLF6 MIF S100A9 HMMR SOX4 SLC7A7 PPIB TUBB3 CES2 DENND5A DYRK3 GLIPR1 ACTA2 IFI30 F2 ABCC4 BASP1 IFNGR2 GM2A EMP1
ARC ATP6V1C2 TYMS ACTN1 BCAR3 PTGER4 ADAMTS1 STAT5B BCL10 STC2 NOS1 MAPK9 GRIN1 AHR MT1X EMP3 SLC13A3 SRGN TSPAN13 SLC18A2 RAF1 ERBB3 TMPO DNMT3B CD68
S100A8 EP300 HSPA2 RXRA RAC2 ABCA1 PTK2 ANXA2 RARA KMT2A COL4A1 EPHX1 CLDN1 SAT1 ANXA5 CHUK CALCA GSTO1 PHGDH GJB1 PER2 BCL2L2 IL12B TPD52L1 TMSB4X
GADD45B FN1 CDC42 VDAC1 CALD1 IFITM1 DYNLL1 MSH2 MAP3K5 DCN JAK1 IER3 GLO1 TUBA4A RRM2 ANGPTL4 MCM5 COBL KLK6 IGF2 LGALS3BP CSNK1A1 BCLAF1 ACKR3 BUB1B
ACO2 ANXA1 MMP1 FOXP1 SLC16A6 MT1G JUNB KDM1A CFTR KIF20A GUCY1B1 PROCR SRM CCNG2 UNG PON1 IL18 BRCA1 RGS17 ACSS1 MT1E WIPI1 ESR1 PSMA2 HNF1A
DFFA SMAD2 CYP26B1 GNAI2 BDKRB1 NCF1 AREG SLC1A2 ELOVL6 AKR7A3 SNCA TNFSF9 C1QA KIF3A ERCC1 FOXO1 MMP13 HRAS TEK AR GAMT UGT1A8 RELN TNNI3 AHNAK
NR2F2 FGA IFNGR1 ACTC1 MAP2K3 LGALS1 DDX6 CHEK1 ADIPOQ MUC1 GABRB3 PPP1R12A F2RL1 MAPK10 SLC40A1 EIF2AK3 ACADM ARHGEF2 ACVR1C FBXO9 UGT1A6 PPP1R2 LYN RPL6 ZFP36
CDKN1C ATF5 TSC22D1 NDUFA5 GRIN2B FRMD4A NMT2 RGS10 STEAP1 AGTR2 F2R ITGB2 NR1I2 FASN FABP4 TK1 LEF1 TTK FHL2 MYOF PLAC8 PGD CASP12 NR4A2 AKR1C3
CISH ETS2 MYH6 CIRBP TPM1 LHB DUSP4 WNT4 SLC1A5 HSP90AA1 TGIF1 RGS16 ALDH2 MAP1LC3A DHFR ITGA5 MTHFD2 SLC3A2 PDK4 IGFBP5 NR0B2 GADD45G CRY1 PLEKHF1 CD151
PER1 GLS MIR150 PDGFA SFPQ TYMP KLF2 RRAS PPM1A SERPINI1 BSCL2 CD274 COL18A1 ACP5 FKBP4 PRL LGALS3 CDK6 SRSF3 KCNK1 CGREF1 SLCO3A1 SESN1 CYC1 PBK
CNTF SNRPG NR4A1 CEBPA IFIT1 VWF UBC GBP1 EVI2A VAT1 RGCC DPYSL4 HPCAL1 PDGFB HSPH1 GAL HSPA14 CD40 IREB2 TRAP1 ATAD2 CDKN2D RGS2 GABRA1 PRKCZ
PKM RUNX3 AK3 EIF3A PCTP CD4 FSCN1 FUT8 PCK2 BNIP3L RAN KCNQ4 RAB11FIP1 MMP7 HSD11B2 SPHK1 H6PD DUSP8 MXI1 GSTM2 CD9 ADM APEX1 CYBA ERBB4
THBS2 CYP8B1 CLIC6 FSHB CDC25A PLA1A GRK5 DUSP6 ESR2 SLC2A1 DKK1 BCL2A1 PRDX1 SLIT2 HRK GPC1 STOM CCNL1 TREX1 DAP GATA3 SOCS2 GSTT2 IRS2 RBM17
SLC2A6 ACSL1 INHBE SESN2 PSMB10 NIBAN1 TRIM2 SLC30A1 IL6ST EEF1A1 ITGAM MT1F GPAT3 PALLD NTNG1 H2AC6 KPNB1 TP53I3 CSF1 GUSB CEP170 ERN1 LYPLAL1 PTEN MAP2K6
PDYN CX3CL1 LTF NPM1 BAG3 MT-CO1 DCXR SORL1 FOXQ1 DIO3 CD8A PTPRD DNAJB4 NR3C2 CHFR BAMBI PIGA SPDL1 PRKACA RAMP1 GFRA1 ATP1B1 EPOR SLC2A4 OPRM1
ACOX2 CAMK4 ZFP36L2 OXTR PSMB2 CYP19A1 FADD MGLL SMPD2 CPEB1 MPC2 RNF34 SLC11A2 NDRG1 OLFML3 AK1 SELE TSPO SLC5A1 AK2 CCL22 PLSCR1 CTSH PA2G4 CDC25B
BUB3 HEXIM1 EMILIN2 MAGED1 SLC25A23 CAPN6 SH3BGRL3 TRAF2 MTUS1 APOC1 ELF3 LSG1 DIABLO KCNH2 LAMB3 FOXD2 GSTA5 EPAS1 PPARGC1A IL13RA1 TNS1 PSMA1 CCKBR RBBP4 TMC5
RALGPS2 ERMP1 EIF1AX NTRK2 SERPINA3 LIF GSN DEPP1 LMCD1 BARD1 P2RX7 KRAS G0S2 SUV39H1 TMEM43 NDUFS2 PPM1G MBNL3 HMGCS1 XPC MSR1 PAWR CLK1 ADORA2B GATA2
KYNU ITGB5 SFRP2 CLIC4 COL5A2 TNFRSF1B OCLN SERPING1 HTR3A BAG1 CSK GPT CPT1A HLA-DQB1 RGL1 ITPR1 PRMT2 PSMB4 ANGPT1 NDC80 PLTP GSTA1 PRDX6 MCM2 MSMO1
SLC10A1

Gene set: Hearing Loss
reduced ability to perceive auditory stimuli (Mammalian Phenotype Ontology, MP_0006325)
Link: http://ctdbase.org/detail.go?type=disease&acc=MESH:D034381
